endoplasmic reticulum lumen
Xenopus laevis, Gene Ontology annotations

The volume enclosed by the membranes of the endoplasmic reticulum.

Identifier: GO:0005788
Synonyms: cisternal lumen; endoplasmic reticulum cisterna; ER cisterna; ER lumen
Parent terms: is a intracellular organelle lumen; part of endoplasmic reticulum
Child terms with annotated genes: sarcoplasmic reticulum lumen (11)
Aspect: cellular component
Evidence codes: IEA electronic annotation; ISS sequence or structural similarity

Genes annotated directly: located in, IEA (53):
calr.L, calr.S, calr3.L, dnajc10.L, edem3.L, eogt.L, erlec1.L, erp29.S, gpx7.L, gpx7.S, gpx8.L, gpx8.S, hsp90b1.L, hsp90b1.S, hspa5.L, hspa5.S, hyou1.L, hyou1.S, os9.L, os9.S, p4ha1.L, p4ha1.S, p4ha2.L, p4ha2.S, p4hb.L,
p4hb.S, pdia2.L, pdia2.S, pdia3.L, pdia3.S, pdia4.L, pdia6.L, pdia6.S, ppib.L, ppib.S, rcn2.L, rnaset2.L, selenof.L, selenof.S, serpinh1.L, serpinh1.S, sil1.L, sumf1.L, sumf2.L, tor1a.L, tor1b.L, tor2a.L, txndc12.L, txndc12.S, txndc5.L,
txndc5.S, uggt1.L, uggt2.L

Genes annotated directly: located in, ISS; IEA (4):
colgalt1.L, colgalt1.S, dnajc10.S, erlec1.S

Further genes annotated to more specific terms (6):
calu.L, calu.S, casq1.S, casq2.S, srl.L, srl.S
